Organism: Homo sapiens
Source: ChEA3 tissue library, all tissues
Content: genes co-expressed with the factor in samples of this tissue

Co-expressed genes (300):
DAZL, DDX4, SLC25A31, SMC1B, STK31, TDRD9, MAEL, DCAF4L2, DUX4L46, DCAF4L1, GPHA2, SPATA22, GAPDHP33, HERC5, MAP7D2, RBMXL2, DMRT1, KCNV2, LUZP4, CHCT1, TDRD10, SPO11, HDGFL1, AC004381.6, RBM46,
GIP, ZCWPW1, MATR3, SYCP1, DMRTC2, C5orf47, RP11-106E7.1, TDRD6, ZSWIM5P1, SHCBP1L, CCDC140, CXorf58, SYCP3, HOXD1, ANKRD26P1, RNF212B, RAD51AP2, SOHLH1, IFNA20P, GFRA3, PNLDC1, C14orf39, DMRTB1, SPG7, HENMT1,
FAM162B, ERAS, INCA1, CCT4, MEIKIN, VN1R87P, MAJIN, PSMA8, CH507-216K13.1, CCDC117, HNRNPLP1, PHF8, HORMAD1, DCAF12L1, SYCE1, JADE3, PDPN, TDRD5, ZNF541, NANOS3, KRT17P4, TEX19, TEX14, CAPRIN2, MAGEB2,
HROB, FAM50B, UNG, RNF17, YY2, EVC2, CDCA5, KASH5, BNC1, MAGEB1, RNF113B, TP53TG3B, PLEKHG4, MAGEB16, PDCD2L, ZNF654, CTDP1, CDRT15P14, TEX11, RP11-763B22.7, HSF2, TEX13D, SPESP1, AC078899.3, PSMD10,
FAM228A, HSPH1, ANKRD7, FKBP6, NUTM1, RP11-1217F2.22, PIWIL4, PRDX4, MEIOB, ELOA3DP, TOPAZ1, CILP2, IQCB1, TEX12, YTHDF2, CEBPE, PAGE2B, COX8C, DNAJB6, EID3, ZNF534, CCDC172, C19orf84, TEX30, SCML2P2,
RIBC2, CTC-455F18.3, OR7E26P, GMFB, HORMAD2, RP13-492C18.2, TERF1P2, GYG1, KHDC3L, RP11-126O22.1, SCML2, CCT2, MAP7D3, DDX43, CCT3, RP11-174O3.3, STAG3, RAD54L, SMC3, LRRIQ3, C18orf63, PIWIL2, HFM1, ESCO2, CDCA7L,
DND1, AC133551.1, NCOA1, TEX15, RHOXF1, CLEC11A, ELAVL2, ASZ1, CCNO, DUSP22, CCDC73, ACADM, UTF1, AC006987.6, PIWIL1, ASH2L, DZIP3, TDRD15, PHF13, TDRKH, BRD7, ANKRD31, GTF3C3, NIPBL, EIF4G3,
NCKAP1, BEND4, RNF138, RNF215, RP11-1166P10.6, USP6, BTG3, PRSS50, RP11-296A16.1, TRAPPC8, CENPU, SYCP2, STPG4, IGSF5, PTPN12, ATP11C, AXDND1, SP7, CBL, RP11-454P7.3, RP11-266L9.6, NKX2-4, TCP1, CYB5R2, RP11-310H4.6,
SRRM1P3, CALM2P4, ANAPC7, IGLL1, KAT14, SESTD1, RNPEP, DNAJA4, PYY, AC015977.5, BUB1, WHR1, COP1, IPO11, FYTTD1, RP11-34P13.15, CENPC, GDPD4, RP11-51L5.7, NUP93, CSE1L, RP11-275F13.3, DPEP3, FMR1, RFXAP,
UTP18, TP53TG3F, KLF11, DSCR8, DSCC1, MLLT10P2, KDM5B, CPEB1, TRIM6, KATNA1, HDAC6, ZFAND6, ZDHHC23, MTG1, PKMYT1, PARS2, CTAGE9, SRSF12, GLYATL1B, MEIOSIN, PHKA2, WDSUB1, NAA50, BARX1, THNSL2,
BX842568.2, ALKBH5, BCAP29, TAF4B, UNC119B, ERCC6L, CENPH, ERVW-1, TPGS2, RTRAF, RP3-399J4.4, M1AP, EIF3L, CT45A6, PRAME, DPPA2, SPDYA, TFCP2L1, TRIP12, IMPACT, CTD-2021A8.2, CDK5RAP2, MORC1, AC136612.1, ZNF346,
CCNB3, ASRGL1, RECQL5, AP3M2, MEX3C, NUP210L, CTD-2200P10.1, RPA4, RP11-758G22.2, RNPS1, TUBGCP2, WASF1, AKR1C6P, DDX39A, TP53TG3, PTK2, ZNF75BP, USP32P2, DSG4, TMEM245, LLNLF-173C4.2, SLC16A10, TRGJP1, AC104057.1, CHAF1A

Transcription factor: ANHX (anomalous homeobox)
